GO term: calcineurin complex
Species: Homo sapiens
Database: Gene Ontology annotations
Description: A heterodimeric calcium ion and calmodulin dependent protein phosphatase composed of catalytic and regulatory subunits; the regulatory subunit is very similar in sequence to calmodulin.
Identifier: GO:0005955
Synonyms: protein phosphatase type 2B complex
Parent terms: is a protein serine/threonine phosphatase complex; is a intracellular protein-containing complex
Aspect: cellular component
Evidence codes: IBA biological aspect of ancestor; IDA direct assay; IEA electronic annotation; NAS non-traceable author statement

Genes annotated directly (6):
- PPP3R1 (protein phosphatase 3 regulatory subunit B, alpha): part of, NAS PMID:11123943; IDA PMID:12218175; IDA PMID:12357034; IDA PMID:22343722; 7 more
- PPP3CA (protein phosphatase 3 catalytic subunit alpha): part of, NAS PMID:11123943; IDA PMID:12218175; IDA PMID:12357034; IDA PMID:22343722; 5 more
- ITPR1 (inositol 1,4,5-trisphosphate receptor type 1): part of, IEA
- PPP3CB (protein phosphatase 3 catalytic subunit beta): part of, NAS PMID:11123943; IDA PMID:22688515; IDA PMID:26794871; IDA PMID:8524402; 1 more
- PPP3CC (protein phosphatase 3 catalytic subunit gamma): part of, NAS PMID:11123943; IBA
- PPP3R2 (protein phosphatase 3 regulatory subunit B, beta): part of, NAS PMID:11123943; IBA; IEA
